ZNF141 (Homo sapiens): relations recorded in curated interaction databases

ZNF141 interacts with CUL3 (BioGRID) [PMID 35563538].